Organism: Homo sapiens
Source: Probes & Drugs

Targets (19):
- RARG (retinoic acid receptor gamma): cellular pActivity 4.75
- PTGER1 (prostaglandin E receptor 1): agonist; biochemical pActivity 6.8; cellular pActivity 7.66; drug target
- ABCC4 (ATP binding cassette subfamily C member 4 (PEL blood group)): cellular pActivity 5.64
- CATSPER2 (cation channel sperm associated 2): activator; biochemical pActivity 6.3
- CATSPER1 (cation channel sperm associated 1): activator; biochemical pActivity 6.3
- TBXA2R (thromboxane A2 receptor): modulator
- NR4A2 (nuclear receptor subfamily 4 group A member 2): cellular pActivity 5.52
- CATSPER3 (cation channel sperm associated 3): activator; biochemical pActivity 6.3
- PTGDR2 (prostaglandin D2 receptor 2): agonist
- PTGER2 (prostaglandin E receptor 2): agonist; biochemical pActivity 8.04; cellular pActivity 7.52
- PTGIR (prostaglandin I2 receptor): agonist; biochemical pActivity 6.66; cellular pActivity 7.78
- PTGER3 (prostaglandin E receptor 3): agonist; biochemical pActivity 9.0; cellular pActivity 8.3
- PTGER4 (prostaglandin E receptor 4): agonist; biochemical pActivity 9.16; cellular pActivity 8.5
- ABCC3 (ATP binding cassette subfamily C member 3): cellular pActivity 4.57
- SLCO2B1 (solute carrier organic anion transporter family member 2B1): cellular pActivity 7.45
- RARB (retinoic acid receptor beta): cellular pActivity 4.64
- PTGDR (prostaglandin D2 receptor): agonist; biochemical pActivity 7.3
- CATSPER4 (cation channel sperm associated 4): activator; biochemical pActivity 6.3
- DRD1 (dopamine receptor D1): cellular pActivity 8.0

Compound: ALPROSTADIL
